# deoxycytidine catabolic process

Organism: Gallus gallus
Source: Gene Ontology annotations
Aspect: biological process
Evidence codes: IBA biological aspect of ancestor

The chemical reactions and pathways resulting in the breakdown of deoxycytidine, 2-deoxyribosylcytosine, one of the four major nucleosides of DNA.

Genes annotated directly (1):
- CDA (cytidine deaminase): involved in, IBA

Identifier: GO:0006217
Synonyms: deoxycytidine breakdown; deoxycytidine catabolism; deoxycytidine degradation
Parent terms: is a deoxycytidine metabolic process; is a pyrimidine deoxyribonucleoside catabolic process
